Organism: Homo sapiens
Source: DisGeNET, all sources
Class: Disease or Syndrome

Score 0.3 or more (3):
FGFR2, FGFR1, TWIST1

Score below 0.1, mostly text-mined (5):
FGFR3, RUNX2, FGF2, FGF8, FGF13

Disease: Pfeiffer Syndrome
UMLS: C0220658
